Relations of Homo sapiens ZMYM3 in MSigDB transcription factor motif sets, through Pathway Commons

ZMYM3 has its expression controlled by RXRB; ZIC1; ZIC2.